Gene set: ribosome-associated ubiquitin-dependent protein catabolic process
Species: Homo sapiens
Database: Harmonizome dataset GO Biological Process Annotations 2025
Description: The chemical reactions and pathways resulting in the breakdown of a protein or peptide encoded by an aberrant message and associated with a stalled ribosome. Degradation is initiated by the covalent attachment of a ubiquitin group, or multiple ubiquitin groups, to the ribosome-associated protein. (Gene Ontology, GO_1990116)
Link: http://amigo.geneontology.org/amigo/term/GO:1990116
Set type: biological process
Association: gene-biological process associations from curated gene annotations
Measurement: association by literature curation

Genes (7):
ZNF598 LTN1 RNF10 NEMF TRIP4 ASCC2 ASCC3
